Entrectinib
Homo sapiens, DSigDB

Evidence: kinase inhibitor profiling, Roche panel

Targets (6):
- ALK (ALK receptor tyrosine kinase): Ki 1.0 nM
- NTRK3 (neurotrophic receptor tyrosine kinase 3): Ki 1.58489 nM
- NTRK1 (neurotrophic receptor tyrosine kinase 1): Ki 1.58489 nM
- FER (FER tyrosine kinase): Ki 5.01187 nM
- LTK (leukocyte receptor tyrosine kinase): Ki 1.58489 nM
- NTRK2 (neurotrophic receptor tyrosine kinase 2): Ki 2.51189 nM
